# membrane destabilizing activity

Organism: Rattus norvegicus
Source: Gene Ontology annotations
Aspect: molecular function
Evidence codes: IBA biological aspect of ancestor; IEA electronic annotation; ISO sequence orthology; ISS sequence or structural similarity

Binding to a membrane and increasing its permeability. This may lead to cell membrane lysis and cell content release.

Genes annotated directly (7):
- Mroh1 (maestro heat-like repeat family member 1): enables, IEA; ISO
- Ltf (lactotransferrin): enables, ISO
- Defb30 (defensin beta 30): enables, IBA
- Defb21 (defensin beta 21): enables, IBA; ISO
- Defb28 (defensin beta 28): enables, IBA
- Ninj1 (ninjurin 1): enables, ISS; IBA; IEA; ISO
- Defb19 (defensin beta 19): enables, IBA

Shown not to apply (1):
- Ninj2 (ninjurin 2): enables, ISO

Identifier: GO:0140912
Parent terms: is a molecular_function
